# WAY-625321

Organism: Homo sapiens
Source: Probes & Drugs

Targets (9):
- HPGD (15-hydroxyprostaglandin dehydrogenase): biochemical pActivity 4.7
- MAPK1 (mitogen-activated protein kinase 1): biochemical pActivity 4.8
- NPC1 (NPC intracellular cholesterol transporter 1): biochemical pActivity 5.25
- NPSR1 (neuropeptide S receptor 1): biochemical pActivity 5.5
- POLB (DNA polymerase beta): biochemical pActivity 4.05
- RAB9A (RAB9A, member RAS oncogene family): biochemical pActivity 5.8
- RORC (RAR related orphan receptor C): biochemical pActivity 6.95
- SMN1 (survival of motor neuron 1, telomeric): biochemical pActivity 4.9
- TP53 (tumor protein p53): biochemical pActivity 4.95
